Organism: Drosophila melanogaster
Source: Gene Ontology annotations
Aspect: biological process
Evidence codes: IEA electronic annotation

Genes annotated directly (3):
- CG15343 (uncharacterized protein): involved in, IEA
- sgll (sugarlethal): involved in, IEA
- CG31473 (uncharacterized protein): involved in, IEA

GO term: pyridoxine biosynthetic process
The chemical reactions and pathways resulting in the formation of pyridoxine, 2-methyl-3-hydroxy-4,5-bis(hydroxymethyl)pyridine, one of the vitamin B6 compounds.
Identifier: GO:0008615
Synonyms: pyridoxine anabolism; pyridoxine biosynthesis; pyridoxine formation; pyridoxine synthesis
Parent terms: is a pyridoxine metabolic process; is a vitamin B6 biosynthetic process
